# ELK4 (ETS transcription factor ELK4)

Organism: Homo sapiens
Source: ChEA3 tissue library, skin
Content: genes co-expressed with the factor in samples of this tissue

Co-expressed genes (300):
MAP3K2, LNPEP, MED13, KDM7A, TET2, ATP11B, CNOT6L, SESN3, BRAF, SMG1, UBN2, PPP4R3B, HIPK3, MARCHF1, PTBP3, ARHGEF12, DICER1, HOOK3, FRYL, ZC3H6, TAOK1, MBNL3, REL, RELCH, BCL2,
LY75, SMCHD1, MGAT4A, ASXL2, DDI2, PURB, MYCBP2, AFF1, ARAP2, ARFGEF1, RALGAPA1, ANKRD12, ADAM28, AKAP11, ATF7IP, XRN1, LRRC8B, ZBTB37, UTRN, BRWD1, MS4A6A, RC3H1, STRN, LRBA, WDFY3,
VPS13C, DOCK9, TC2N, IQGAP1, EMB, ATAD2B, BLTP1, ATXN7, LDLRAD4, NHLRC2, APPL1, HLA-DQA1, IRAG2, ATG2B, AHR, JAK2, TMEM65, ZNF736, CFLAR, OSBPL8, BAZ2B, NUFIP2, MACF1, VCPIP1, KAT6A,
MPEG1, GAB1, SP3, NOTCH2NLA, PIK3CG, DENND11, ARID1B, ACAP2, PRKCH, NFATC3, SYNE2, VPS13A, MAP3K1, SPOPL, ZNRF2, MON2, OGA, CLASP2, PGAP1, LPP, PPM1L, ITSN2, PUM2, WDR26, RPS6KA3,
CCSER2, RABGAP1L, PLEKHA1, RESF1, PANK3, ZC3H11A, SPG11, TSHZ2, TIAM1, SMARCA2, SSH2, WWP1, MRTFB, HERC1, RCAN3, RORA, BTAF1, PNRC1, NFAT5, PCF11, VPS13D, DENND4C, SETX, UBR3, AKAP13,
RASGRP1, SMG1P3, DOCK8, PIK3CB, SMAD4, DSC3, EPS15, PARP8, DENND6A, CSF2RB, INTS6L, TAF1, FAM135A, ANKHD1, ARHGAP5, ARHGEF6, GIMAP4, CD200R1, TRIM33, TARBP1, TIGD1, ITPR2, ALPK1, FGL2, KMT2C,
TRPM7, SMG1P1, SELENOP, MBNL1, ALG10B, IRF8, CLEC2D, NCOA3, ARL5A, TRAF3IP3, NIPBL, NCKAP1L, PTPRC, TMEM106B, CEP350, RALGAPA2, ABLIM1, RBM33, NSD3, KIAA1671, BRD10, EFCAB14, PRRC2C, ITPR1, TTC39B,
TNRC6B, NCOA2, KMT2A, DDX6, CENPC, DNAJB14, ERAP1, DDX17, NTRK2, KLF8, LCP1, PPARGC1B, JMY, JAML, CLEC7A, HEATR5B, FRMD4B, SEMA4D, IL10RA, APOL6, SLMAP, SCAF11, DYRK1A, BRWD3, CLIP1,
USP12, CD84, PTPN3, SPPL2A, SOS2, FOXN3, MRC1, ANGEL2, PLXDC2, AFF4, ELMO1, ABCA6, SOS1, ASH1L, MED13L, MPV17L, BACH1, INO80D, IPMK, PLEKHG1, ENTPD1, RBL2, EXPH5, SFT2D2, CDK13,
TP63, CDC42SE2, UBR5, CD74, CD163, ARHGAP25, FHIP1A, RAPGEF5, SLC35A3, MEGF9, DDHD1, RFX7, DMXL1, RNF144B, MFSD6, KLF3, OTUD4, CARINH, WAPL, U51561.1, DSG1, FOXO1, SLC44A1, B4GALNT2, UBE3A,
GVINP1, MEF2A, OGFRL1, PDS5A, TAB3, CPEB4, NFIB, SLCO2B1, TET3, TENT2, MPP7, MCTP2, NKTR, IL16, ITGA9, ZNF264, HIVEP1, PBRM1, KMT2E, FAM91A1, HELZ, RNASE6, ZKSCAN1, F13A1, SHPRH,
HYCC2, PDSS1P1, MS4A4A, CRYBG3, KDM3A, YES1P1, MYO9A, P2RY14, SELENOI, IKZF1, SPTBN1, TRAC, AFTPH, CD53, SNX20, ZNF507, CD2, SLC16A10, CTDSPL2, GIMAP7, ZDHHC20, PRDM2, GIMAP8, DOCK2, C21orf91
